Organism: Homo sapiens
Source: Harmonizome dataset HMDB Metabolites of Enzymes
Set type: metabolite
Association: protein-metabolite associations by manual literature curation
Measurement: association by literature curation

Genes (34):
P4HB, APOC3, CPT1B, MOGAT1, LPL, DGAT2, CETP, APOA5, MOGAT3, CPT1A, LIPC, LIPF, PNLIPRP1, APOE, APOA4, CD36, CES1, CEL, APOA1, PLB1, PNPLA4, CPT2, LIPE, PNPLA3, APOB,
LIPG, MOGAT2, MGLL, PNLIP, DGAT1, LIPA, SLC27A1, PNLIPRP2, MTTP

Gene list: TG(16:1(9Z)/20:5(5Z,8Z,11Z,14Z,17Z)/20:3n6)
Link: http://www.hmdb.ca/metabolites/HMDB48995
